Organism: Mus musculus
Source: DIANA-TarBase v9

Targets supported by HITS-CLIP (4):
- Rgl2 (ral guanine nucleotide dissociation stimulator-like 2)
- Tmbim6 (transmembrane BAX inhibitor motif containing 6)
- Sub1 (SUB1 homolog, transcriptional regulator)
- Ddit4 (DNA-damage-inducible transcript 4)

microRNA: mmu-miR-6922-3p
